Dendritic Cell Sarcoma, Interdigitating
Homo sapiens, Harmonizome dataset DisGeNET Gene-Disease Associations

Link: https://www.disgenet.org/browser/0/1/0/C1260326
Set type: disease
Association: gene-disease associations curated from genetic association studies
Measurement: genetic association by data aggregation from genome-wide association and other genetic association studies

Genes (8):
BCL2, BRAF, EZH2, IGH, MYC, SLC35B2, SOX10, STAT3
